# hepatic fibrosis

Organism: Rattus norvegicus
Source: Rat Genome Database disease ontology annotations
Evidence codes: ISO sequence orthology

A liver disease that is characterized by an excessive accumulation of extracellular matrix proteins that results in the development of scar tissue due to chronic inflammation or damage.

Genes annotated directly (9):
- Pdgfa (platelet derived growth factor subunit A): ISO from ClinVar PMID:25741868
- Yy1 (YY1 transcription factor): ISO from ClinVar PMID:25741868
- Polg (DNA polymerase gamma, catalytic subunit): ISO from ClinVar PMID:11431686
- Mttp (microsomal triglyceride transfer protein): ISO from ClinVar PMID:25741868
- Pex6 (peroxisomal biogenesis factor 6): ISO from ClinVar PMID:15542397
- Atp8b1 (ATPase phospholipid transporting 8B1): ISO from ClinVar
- Rfxap (regulatory factor X-associated protein): ISO from ClinVar PMID:22390233
- Pdia6 (protein disulfide isomerase family A, member 6): ISO from ClinVar PMID:25741868
- Tmem67 (transmembrane protein 67): ISO from ClinVar PMID:19466712

Identifier: DOID:0061215
Parent terms: is a liver disease
